# ovarian carcinoma

Organism: Drosophila melanogaster
Source: Alliance of Genome Resources disease annotations
Evidence codes: IEA electronic annotation

An ovarian cancer that has material basis in epithelial tissue and is located in the ovary.

Associated genes (28):
- Akt (Akt kinase): implicated via orthology, IEA based on AKT2 (Hsa)
- aPKC (atypical protein kinase C): implicated, CEA (P{UAS-Ras85D.V12}unspecified|P{UAS-aPKC.ΔN}unspecified) PMID:37354901 | marker via orthology, IEA based on PRKCI (Hsa)
- awd (abnormal wing discs): marker via orthology, IEA based on NME2 (Hsa)
- CG17239 (uncharacterized protein): marker via orthology, IEA based on KLK13 (Hsa)
- CG32808 (uncharacterized protein): marker via orthology, IEA based on KLK13 (Hsa)
- CG5989 (uncharacterized protein): marker via orthology, IEA based on LETMD1 (Hsa)
- CG8299 (uncharacterized protein): marker via orthology, IEA based on KLK13 (Hsa)
- CycD (Cyclin D): implicated via orthology, IEA based on CCND1 (Hsa)
- CycE (Cyclin E): marker via orthology, IEA based on Ccne1 (Rno)
- CycG (Cyclin G): implicated via orthology, IEA based on CCNG1 (Hsa)
- Dsor1 (Downstream of raf1): marker via orthology, IEA based on MAP2K1 (Hsa)
- Fak (Focal adhesion kinase): marker via orthology, IEA based on PTK2 (Hsa)
- gbb (glass bottom boat): marker via orthology, IEA based on BMP7 (Hsa)
- HDAC3 (Histone deacetylase 3): marker via orthology, IEA based on HDAC3 (Hsa)
- inaC (inactivation no afterpotential C): marker via orthology, IEA based on PRKCA (Hsa)
- lic (licorne): implicated via orthology, IEA based on MAP2K6 (Hsa)
- Lkb1 (Lkb1 kinase): implicated via orthology, IEA based on STK11 (Hsa)
- mt:Cyt-b (mitochondrial Cytochrome b): implicated via orthology, IEA based on MT-CYB (Hsa)
- Nrg (Neuroglian): implicated via orthology, IEA based on L1CAM (Hsa) | marker via orthology, IEA based on L1CAM (Hsa)
- Pak (p21-activated kinase): marker via orthology, IEA based on PAK1 (Hsa)
- Pkc53E (Protein C kinase 53E): marker via orthology, IEA based on PRKCA (Hsa)
- Ras85D (Ras oncogene at 85D): implicated, CEA (P{UAS-Ras85D.V12}unspecified|P{UAS-aPKC.ΔN}unspecified) PMID:37354901
- Rho1 (Rho1): marker via orthology, IEA based on RHOA (Hsa); IEA based on RHOC (Hsa)
- scw (screw): marker via orthology, IEA based on BMP7 (Hsa)
- Ser12 (Serine protease 12): marker via orthology, IEA based on KLK13 (Hsa)
- Smox (Smad on X): marker via orthology, IEA based on SMAD2 (Hsa)
- so (sine oculis): marker via orthology, IEA based on SIX1 (Hsa)
- Timp (Tissue inhibitor of metalloproteases): marker via orthology, IEA based on TIMP4 (Hsa)

Further genes annotated to more specific terms (16):
Bsg Cyp12a4 Mkk4 osa Cyp301a1 Cyp12d1-p Cyp12d1-d Fas2 Pten Cyp12a5 Cyp12e1 Cyp12b2 Cyp49a1 CG43658 p53 Cyp12c1

Identifier: DOID:4001
Parent terms: is a malignant ovarian surface epithelial-stromal neoplasm; is a carcinoma
Child terms with annotated genes: ovarian serous carcinoma (5); ovarian clear cell carcinoma (1); ovary adenocarcinoma (12)
